# neurodevelopmental disorder with behavioral abnormalities and childhood-onset spastic paraplegia

Organism: Caenorhabditis elegans
Source: Alliance of Genome Resources disease annotations
Evidence codes: IEA electronic annotation

A hereditary spastic paraplegia characterized by mild global developmental delay apparent from infancy, with mildly delayed walking and speech acquisition, mildly impaired intellectual development, behavioral abnormalities, and age-dependent, slowly progressive spastic paraplegia late in the first decade, resulting in gait abnormalities but not loss of ambulation, that has material basis in homozygous mutation in the TBCB gene on chromosome 19q13.

Associated genes (1):
- tbcb-1 (Tubulin-specific chaperone B): implicated via orthology, IEA based on TBCB (Hsa)

Identifier: DOID:0070718
Synonyms: NEDBSPG
Parent terms: is a autosomal recessive disease; is a hereditary spastic paraplegia
